# CUA codon-amino acid adaptor activity

Organism: Drosophila melanogaster
Source: Gene Ontology annotations
Aspect: molecular function
Evidence codes: ISM sequence model

A triplet codon-amino acid adaptor activity that recognizes a CUA codon.

Genes annotated directly (3):
- mt:tRNA:Leu-TAG (mitochondrial transfer RNA:Leucine-TAG): enables, ISM PMID:18957446
- tRNA:Leu-TAG-1-1 (transfer RNA:Leucine-TAG 1-1): enables, ISM PMID:26673694
- tRNA:Leu-TAG-1-2 (transfer RNA:Leucine-TAG 1-2): enables, ISM PMID:26673694

Identifier: GO:0033419
Synonyms: CTA codon-amino acid adaptor activity
Parent terms: is a triplet codon-amino acid adaptor activity
